Gene list: genomic instability; mesothelioma; pleural neoplasms
Species: Homo sapiens
Database: Harmonizome dataset GAD Gene-Disease Associations
Description: disease cluster belonging to disease group cancer (Genetic Association Database)
Set type: disease
Association: gene-disease associations curated from genetic association studies
Measurement: genetic association by data aggregation from genome-wide association and other genetic association studies

Genes (20):
- ABCG2 (ATP binding cassette subfamily G member 2 (JR blood group))
- ADH1B (alcohol dehydrogenase 1B (class I), beta polypeptide)
- ALDH2 (aldehyde dehydrogenase 2 family member)
- COMT (catechol-O-methyltransferase)
- CYP1A1 (cytochrome P450 family 1 subfamily A member 1)
- CYP1A2 (cytochrome P450 family 1 subfamily A member 2)
- CYP1B1 (cytochrome P450 family 1 subfamily B member 1)
- CYP2A6 (cytochrome P450 family 2 subfamily A member 6)
- CYP2C18 (cytochrome P450 family 2 subfamily C member 18)
- CYP2C19 (cytochrome P450 family 2 subfamily C member 19)
- CYP2E1 (cytochrome P450 family 2 subfamily E member 1)
- EPHX1 (epoxide hydrolase 1)
- GSTA2 (glutathione S-transferase alpha 2)
- GSTA4 (glutathione S-transferase alpha 4)
- GSTM1 (glutathione S-transferase mu 1)
- GSTM3 (glutathione S-transferase mu 3)
- GSTT2 (glutathione S-transferase theta 2 (gene/pseudogene))
- MTHFR (methylenetetrahydrofolate reductase)
- NAT1 (N-acetyltransferase 1)
- NAT2 (N-acetyltransferase 2)
